# OSR2 (odd-skipped related transciption factor 2)

Organism: Homo sapiens
Source: ChEA3 tissue library, adipose
Content: genes co-expressed with the factor in samples of this tissue

Co-expressed genes (300):
KCNS2, PLPP3, RP11-824M15.3, PCDHGA11, IL17RC, PTGDR2, IGFBP6, GIP, GLYATL2, AK5, CCDC74B, S1PR2, LINC02572, ECM1, CPA6, TPST1, SRPX, LPAR1, PHETA2, RIPOR3, OLFML3, SNAI2, CDK15, F10, OSTCP6,
FKBP7, ASAP3, PCDHGA4, LHX9, ESPNL, SLC44A1, C1R, ATP6V1G2, MASP1, MAGEA9B, SBSN, BEND6, RASL11B, SLC13A3, PRPS2, TBX18, EVC2, GCNT1, PCDHGB5, TENT5A, PYGB, TMEM35A, RP11-339B21.8, ANGPTL1, SMARCD2,
RECK, WIPI1, CCDC74A, HAND2, PCDHGA7, PCDHGB4, SMIM14, RPS6KA2, NFIL3, ELANE, COPS8, PCOLCE, GLMP, GSR, MFGE8, SAMHD1, SHC3, HEPH, TRNP1, RP11-259P15.4, CHST7, EEF2, WEE1, PAX3, NFATC4,
SLC2A10, ZNF581, AGTR1, MEIS3, ADAM33, GAL3ST4, NCAM2, NPY2R, TCEAL7, OSBPL5, BEX3, PRKD1, HS6ST1, SPON2, DEFB125, GLIS3, SPOCK3, AC027612.6, SPATC1L, ACOT12, ADAMTS2, LRIG3, NIPAL2, FEZ1, CLEC11A,
CRABP2, PKDREJ, TIPE3, RP13-235E23.1, IFI27L2, AE000658.25, TWIST2, LAMA2, RPS15AP1, GPSM2, MELTF, CALHM2, DIRC1, PDGFRA, MFAP2, DUSP10, RPL5P1, STXBP6, CPNE7, THG1L, NUDT11, HS1BP3, C14orf132, PRDM8, PCDHGA5,
CHEK1, FSTL1, AC009133.23, FAM171B, PCDHGB7, OR51A1P, KAZALD1, RCN3, SUGCT, RPL7AP25, SLC9D1, OSBPL3, ATP8B2, PTGFR, RPS19, FBLN1, CCBE1, RP11-307E17.9, EIF3F, ADD3, MRGPRF, TRAF7, RPL34P1, GRIK2, METRN,
ZHX3, CRLF1, HACD4, EVC, ADAMTS7P4, MMP2, PDIA5, CERCAM, MAP2K2, RAB34, RPL22P11, UST, CAMK2D, NID1, IL1R1, PTX3, MPG, CA12, LAMC1, SAGE4P, TENT5B, NOA1, B3GNT9, TMEM119, GLI3,
RPS3AP5, EPHA4, KIAA0513, TOX, EID3, LRRC8E, PROCR, PPP4R4, MR1, SAP30, POLH, LAMB1, ST13P2, CDC42EP5, CD109, GGTLC2, CTHRC1, ANO4, POPDC3, RPL29P19, DCN, PCDHGA12, FKBP9, ZDHHC7, CPT1C,
FAM114A1, RP11-977G19.10, PRR16, RP11-269C4.1, DPYD, CTSK, PPP1R3G, SLC2A2, LINC00933, RAB8B, ISLR, PXK, PRKCA, POPDC1, CCDC13, PCDHGB3, RPL7AP28, TCEAL3, ZNF425, SCRN1, KLHL26, SEC31A, MAP1A, THY1, TRAM2,
EHD3, ZDHHC9, FBLN2, FBLN5, IL36R, KRT8P29, TBX1, TWSG1, KDM5B, ANKRD13A, SYT11, CD99, PRKG1, AMPH, RAB23, TMEM240, P4HA2, SELENOM, SNX32, RP11-460B17.1, BTBD2, ALDH1L2, FAM131B, FAP, OR10N1P,
RP11-440I14.4, PCDHGA1, DDB2, MORF4L2, C1QTNF6, OSTCP2, ZNF446, TMEM39A, MEDAG, TXNRD1, RP5-935K16.2, AP2A1, RP11-343H5.4, PARP4P1, REV3L, SECTM1, RPL32P29, COL3A1, TMEM59L, RP11-83J16.1, DKK1, PCDHGA2, JAM3, EIF3LP1, CLIP3,
OR5J7P, ALG1L15P, RSPH9, RP11-382N13.3, AC006328.1, AC012005.2, ACTR3BP1, HTR7P1, FTCD, KRTAP6-2, AP000568.2, VWCE, OR8V1P, XPNPEP2, TXLNA, AC098614.1, RP4-614C10.5, RP11-179G8.1, MOCOS, EPHB6, SH3PXD2B, RPL18, CTD-2501B8.5, SRC, AC079250.1
